Transcription factor: FOXN3 (forkhead box N3)
Species: Homo sapiens
Database: ChEA3 tissue library, heart
Content: genes co-expressed with the factor in samples of this tissue

Co-expressed genes (300):
CD38 SYNM SYNJ2BP RP11-568K15.1 PRKG1 HNRNPCP7 ZRANB1 IDS CERS6 RGS5 CALM1 ZNF536 ARIH2 NUDT3 SPAAR PKD2L2 POLR1HASP SUGT1 MOSMO RP11-504P24.3 ATOSA VDAC1P8 LRRC77P SCIMP RP11-381O7.3
LMLN BX004987.1 ANKRD20A8P CD33 SEC16B SLC24A4 RP4-631H13.6 IFNAR2 CYP4F12 DISC1 SDHAP1 ANKRD20A3P KIAA0040 FAM151A NFATC3 ROCK1 CARINH SMIM8 KCNN3 CHL1 JAKMIP3 CTXND1 SSPN RPL23AP32 ZNF550
BP-21264C1.1 BP-2189O9.2 LAP3 TIRAP CSPG4P13 VXN CATSPERB LRRC37A6P ARK2N UBE2Q2P1 CC2D2B PDPR FGF14 PDPK1 HSD17B13 ANKRD20A1 AC007283.4 TRAF3IP3 ZBED1 RP11-236F9.2 ADAM20 BCLAF3 CCDC200 GUCY2C RAB28P5
UHRF2P1 RP11-507M3.1 ADAM20P1 MPEG1 CTD-3088G3.8 KLRK1 TLR2 OAS1 SIGLEC11 SCN1A NUDT7 SENP8 RCAN3 KIAA1614 ZPR1P1 SPECC1L-ADORA2A CCDC180 ABCB1 SLC68A1 SRARP RP11-574E24.3 GRIP2 IQSEC3 GBP5 AAMDC
RP11-141C7.2 RP13-33H18.1 IL2RA FLRT1 SPDYE2B PINK1 HMGN2P46 AC006116.20 RP11-231C14.6 KIZ FAM186A SLC71A3P BPHL ZFAT PGCKA1 RPL23AP64 ERVMER34-1 EIF4ENIF1 JRK RP11-295P9.13 RP11-18B3.2 ANKRD20A17P REP15 CIBAR1 RP11-755J8.1
CCDC32 METTL21EP SVIL2P LINC00674 RP11-231P20.5 CSPG4P11 CASP8AP2 GXYLT1P4 BMS1P1 BEND3P3 GPR132 BRI3BP EHHADH MALL RHEX ZNF839P1 YTHDF3 LRRC37A7P RP5-867C24.1 MBL1P ADAP2 NINJ2 PIK3R6 POLDIP2 KCNJ13
ADAMTS7P4 LRTM3 RP11-96C23.11 CYP4A11 AC004381.8 RP11-184J23.2 ZNF512 UBE2L2 SIGLEC16 RSU1P3 SLC44A3-AS1 AC004980.9 RHBDL2 BMS1P4 FXYD2 GLUD1P3 AKTIP TPRG1 FER1L6 SCN3A AC025335.1 AC093642.5 BBS12 HSD3BP5 KRT18P60
PZP2P ZNF883 AKAP13 ABO FAM153B AF011889.5 HLA-L RP11-252A24.2 GANC HAPSTR1 ZFP92 LRRC36 IDI2 RP11-96A1.4 CICP14 HCG27 DET1 RP11-177B4.1 BMS1P2 CPT2 SIRPB2 LRRC8B ZNF19 PA2G4P4 INSL6
RRN3P3 PDXDC1 AC097374.2 RP11-345P4.6 AC156455.2 ANKRD20A5P BLNK SUGT1P3 GPS2 GBGT1 SP110 SCAMP1 KIF28P BPIFB1 PPP1R2 RP11-106M3.2 AC009120.3 PDXDC2P RP11-497H16.7 OR2C3 RP11-506K19.1 CTB-167G5.6 ADCY10P1 RP11-111F5.5 BMS1P3
MUC20 AP4B1 BCORP1 GHRL AKR1C8 RRN3P2 SLC25A18 AC007040.11 SNX18P3 RNASE4 SHISAL2A PRR34 ZNF718 PARGP1 KCNE3 SLC5A10 TAOK1 NYAP2 GPR79P SLC30A5 UGT2B4 ACOT6 C1QTNF9 FAM135B IFT38
CD48 NBEAP1 BP-2171C21.2 CAPS2 ZNF518A RPL23AP34 TPTE2P2 RP11-64C12.3 RBBP4P1 TRDC IQANK1 RP1-274L7.4 FTCDNL1 GS1-114I9.3 VPS11 MEI4 PLA2G4E BMS1P7 CDR1 PRSS51 MKRN3 PPP1R42 RPL23AP53 AC130709.1 RP11-848G14.2
RP4-803A2.2 MISFA RP11-822E23.6 RP11-346M5.1 HMCN2 TEX21P PGBD4P3 RP11-50E11.2 FAM182B SLC38A3 PTCHD3P1 RPL23AP87 GUSBP2 P2RX7 RNASE2 Z97634.3 LRRD1 PDZK1P1 TAS2R12P CTD-2666L21.1 LILRA6 AC002429.5 RP11-795F19.5 MUC22 OR7E47P
